# Irinotecan Action Pathway

Organism: Mus musculus
Source: PathWhiz, Enrichment Map gene sets
Note: members projected from human orthologs

Genes (20):
Cyp3a16, Ces2h, Ugt1a9, Hyou1, Abcb1a, Abcc1, Hspa5, Abcc2, Pdia6, Dnajb11, Abcg2, Bche, Ces1d, Top1, Ppib, Pdia2, Sdf2l1, Erp29, Ugt1a1, Pdia4

Identifier: PW000238
